GO term: connective tissue development
Species: Macaca mulatta
Database: Gene Ontology annotations
Description: The progression of a connective tissue over time, from its formation to the mature structure.
Identifier: GO:0061448
Parent terms: is a tissue development; is a animal gross anatomical part developmental process
Child terms with annotated genes: growth plate cartilage development (6); tendon development (2); cartilage development (59); adipose tissue development (18); prostate gland stromal morphogenesis (1); glomerular mesangium development (4); renal capsule development (1)
Aspect: biological process
Evidence codes: IEA electronic annotation

Genes annotated directly (1):
- SLC39A13 (solute carrier family 39 member 13): involved in, IEA

Further genes annotated to more specific terms (84):
ABHD15, ACTA2, ADAMTS12, ARID5B, ASNSD1, ATF2, BMP2, BMP4, BMPR1A, BMPR1B, BMPR2, BPNT2, CCN3, CD34, CD44, CER1, COL11A2, COL2A1, COMP, CREB3L2, CRIP1, DDRGK1, DGAT2, DYRK1B, EPYC,
FGF4, FGFR3, FOXD1, FTO, GATA3, GDF5, GPR82, GUCA2B, HES5, HMGA2, HRAS, HYAL1, HYAL2, HYAL3, IL17F, ITGB8, LRP5, MUSTN1, NFATC2, NFIA, NFIB, NOTCH1, NPPC, NPR2, OGN,
OPTC, OSR1, OTOR, PAXIP1, PDGFRB, PGRMC2, PKD1, PPARGC1A, RARG, RASAL2, RB1, RUNX1, RUNX2, RUNX3, SH3PXD2B, SLC26A2, SNORC, SNX19, SOX9, SPTLC2, STIMATE, SULF1, SULF2, TGFB1, TGFBR2,
TRIP11, TRPV4, VPS13B, WNT10B, WNT2B, WNT5B, WNT7A, ZBTB16, ZNF516
